germ cell cancer
Caenorhabditis elegans, Alliance of Genome Resources disease annotations

A cell type cancer that has material basis in abnormally proliferating cells derives from germ cells.

Identifier: DOID:2994
Synonyms: germ cell cancers; malignant tumor of the germ cell
Parent terms: is a cell type cancer; is a Gonadal Tissue Neoplasms
Child terms with annotated genes: endodermal sinus tumor (4); ovarian germ cell cancer (1); germ cell and embryonal cancer (21); germinoma (15); seminoma (13); embryonal cancer (6)
Evidence codes: IEA electronic annotation

Associated genes (4):
- rnp-3 (RRM domain-containing protein): implicated via orthology, IEA based on snf (Dme)
- rnp-2 (RRM domain-containing protein): implicated via orthology, IEA based on snf (Dme)
- hst-1 (Heparan sulfate N-sulfotransferase 1): implicated via orthology, IEA based on sfl (Dme)
- rib-1 (Exostosin-1 homolog): implicated via orthology, IEA based on ttv (Dme)

Further genes annotated to more specific terms (35):
C53B4.3, chk-2, chkr-2, cri-2, cwn-2, cya-1, cyd-1, daf-16, daf-2, dcr-1, eftu-2, egl-15, egl-17, F59F5.3, hmp-2, kqt-3, let-60, lin-45, mlh-1, msh-2, ndk-1, pcn-1, pgm-1, pgm-3, prmt-5,
pvf-1, sem-4, sma-2, sma-4, snfc-5, spr-2, trt-1, unc-30, ver-1, zmp-5
